# leukotriene receptor activity

Organism: Bos taurus
Source: Gene Ontology annotations
Aspect: molecular function
Evidence codes: IEA electronic annotation

Combining with a leukotriene to initiate a change in cell activity. Leukotrienes are pharmacologically active substances with a set of three conjugated double bonds; some contain a peptide group based on cysteine.

Genes annotated directly: enables, IEA (4):
- CYSLTR1 (cysteinyl leukotriene receptor 1)
- CYSLTR2 (cysteinyl leukotriene receptor 2)
- LTB4R (leukotriene B4 receptor)
- LTB4R2 (leukotriene B4 receptor 2)

Identifier: GO:0004974
Parent terms: is a icosanoid receptor activity
Child terms with annotated genes: leukotriene B4 receptor activity (1)
